Arthropathy
Homo sapiens, Enrichr library DisGeNET

Set type: genes associated with a disease
Resource: https://www.disgenet.org

Genes (124):
- ACAN (aggrecan)
- ADAMTS4 (ADAM metallopeptidase with thrombospondin type 1 motif 4)
- ADIPOQ (adiponectin, C1Q and collagen domain containing)
- AHSA1 (activator of HSP90 ATPase activity 1)
- AIMP2 (aminoacyl tRNA synthetase complex interacting multifunctional protein 2)
- ANK1 (ankyrin 1)
- ANKH (ANKH inorganic pyrophosphate transport regulator)
- AREG (amphiregulin)
- ASPN (asporin)
- ATF7IP (activating transcription factor 7 interacting protein)
- B2M (beta-2-microglobulin)
- BIRC5 (baculoviral IAP repeat containing 5)
- BMP7 (bone morphogenetic protein 7)
- BMPR1A (bone morphogenetic protein receptor type 1A)
- CALR (calreticulin)
- CBLL2 (Cbl proto-oncogene like 2)
- CCL18 (C-C motif chemokine ligand 18)
- CCL2 (C-C motif chemokine ligand 2)
- CCL28 (C-C motif chemokine ligand 28)
- CCN6 (cellular communication network factor 6)
- CCR10 (C-C motif chemokine receptor 10)
- CCR5 (C-C motif chemokine receptor 5)
- CD14 (CD14 molecule)
- CD68 (CD68 molecule)
- CHI3L1 (chitinase 3 like 1)
- CHI3L2 (chitinase 3 like 2)
- CHST3 (carbohydrate sulfotransferase 3)
- CNTN2 (contactin 2)
- COL11A1 (collagen type XI alpha 1 chain)
- COL1A1 (collagen type I alpha 1 chain)
- COL2A1 (collagen type II alpha 1 chain)
- COX8A (cytochrome c oxidase subunit 8A)
- CPB1 (carboxypeptidase B1)
- CREB1 (cAMP responsive element binding protein 1)
- CRH (corticotropin releasing hormone)
- CRK (CRK proto-oncogene, adaptor protein)
- CRP (C-reactive protein)
- CRYGD (crystallin gamma D)
- CXCL8 (C-X-C motif chemokine ligand 8)
- DCN (decorin)
- EMG1 (EMG1 N1-specific pseudouridine methyltransferase)
- EPHB2 (EPH receptor B2)
- F2RL1 (F2R like trypsin receptor 1)
- F8 (coagulation factor VIII)
- F9 (coagulation factor IX)
- FGF1 (fibroblast growth factor 1)
- FGF2 (fibroblast growth factor 2)
- FLT1 (fms related receptor tyrosine kinase 1)
- FLVCR2 (FLVCR choline and putative heme transporter 2)
- FOXP3 (forkhead box P3)
- FRZB (frizzled related protein)
- FST (follistatin)
- GHR (growth hormone receptor)
- GNE (glucosamine (UDP-N-acetyl)-2-epimerase/N-acetylmannosamine kinase)
- GRAP2 (GRB2 related adaptor protein 2)
- HAMP (hepcidin antimicrobial peptide)
- HFE (homeostatic iron regulator)
- HGD (homogentisate 1,2-dioxygenase)
- HJV (hemojuvelin BMP co-receptor)
- HLA-B (major histocompatibility complex, class I, B)
- HLA-C (major histocompatibility complex, class I, C)
- HLA-DRB1 (major histocompatibility complex, class II, DR beta 1)
- HMOX1 (heme oxygenase 1)
- HPGD (15-hydroxyprostaglandin dehydrogenase)
- IFNG (interferon gamma)
- IFNL1 (interferon lambda 1)
- IFNL3 (interferon lambda 3)
- IL10 (interleukin 10)
- IL17A (interleukin 17A)
- IL1A (interleukin 1 alpha)
- IL1B (interleukin 1 beta)
- IL1R1 (interleukin 1 receptor type 1)
- IL1RN (interleukin 1 receptor antagonist)
- IL23R (interleukin 23 receptor)
- IL2RA (interleukin 2 receptor subunit alpha)
- IL4 (interleukin 4)
- IL6 (interleukin 6)
- IL6ST (interleukin 6 cytokine family signal transducer)
- IL7 (interleukin 7)
- IL9 (interleukin 9)
- ISG20 (interferon stimulated exonuclease gene 20)
- KDR (kinase insert domain receptor)
- KIR3DS1 (killer cell immunoglobulin like receptor, three Ig domains and short cytoplasmic tail 1)
- KRT5 (keratin 5)
- LBR (lamin B receptor)
- LMNA (lamin A/C)
- LRPPRC (leucine rich pentatricopeptide repeat containing)
- LTA (lymphotoxin alpha)
- LTF (lactotransferrin)
- MAPK1 (mitogen-activated protein kinase 1)
- MAPK14 (mitogen-activated protein kinase 14)
- MAPK8 (mitogen-activated protein kinase 8)
- MCAM (melanoma cell adhesion molecule)
- MMP10 (matrix metallopeptidase 10)
- MMP13 (matrix metallopeptidase 13)
- MMP14 (matrix metallopeptidase 14)
- MMP2 (matrix metallopeptidase 2)
- MMP9 (matrix metallopeptidase 9)
- MUL1 (mitochondrial E3 ubiquitin protein ligase 1)
- MYDGF (myeloid derived growth factor)
- NOD2 (nucleotide binding oligomerization domain containing 2)
- NT5E (5'-nucleotidase ecto)
- OSM (oncostatin M)
- POLDIP2 (DNA polymerase delta interacting protein 2)
- POMC (proopiomelanocortin)
- PRG4 (proteoglycan 4)
- PRKN (parkin RBR E3 ubiquitin protein ligase)
- PSMB9 (proteasome 20S subunit beta 9)
- PTGS1 (prostaglandin-endoperoxide synthase 1)
- PTGS2 (prostaglandin-endoperoxide synthase 2)
- PTPN11 (protein tyrosine phosphatase non-receptor type 11)
- RNF19A (ring finger protein 19A, RBR E3 ubiquitin protein ligase)
- SAMHD1 (SAM and HD domain containing deoxynucleoside triphosphate triphosphohydrolase 1)
- SPP1 (secreted phosphoprotein 1)
- SSB (small RNA binding exonuclease protection factor La)
- SYVN1 (synoviolin 1)
- TGFB1 (transforming growth factor beta 1)
- THBS1 (thrombospondin 1)
- TLR4 (toll like receptor 4)
- TNF (tumor necrosis factor)
- TRIM21 (tripartite motif containing 21)
- TRPV4 (transient receptor potential cation channel subfamily V member 4)
- VEGFA (vascular endothelial growth factor A)
- VIP (vasoactive intestinal peptide)
